Phenotype: abnormal behavioral response to nicotine
Species: Mus musculus
Database: Mouse Genome Informatics, Mammalian Phenotype annotations of single-gene genotypes
Description: any anomaly in the behavioral response induced by nicotine, such as induced hyperactivity or stereotypic behavior
Identifier: MP:0020160
Synonyms: abnormal behavioural response to nicotine
Parent terms: is a abnormal behavioral response to addictive substance
Child terms with annotated genes: enhanced behavioral response to nicotine (2); impaired behavioral response to nicotine (1)

Genes whose perturbation gives this phenotype (1):
- Chrnb2 (cholinergic receptor nicotinic beta 2 subunit): Chrnb2<tm1.1Cont>/Chrnb2<tm1.1Cont> PMID:20603624; Chrnb2<tm1.1Cont>/Chrnb2<+> PMID:20603624

Further genes annotated to more specific terms (2):
- Calca (calcitonin/calcitonin-related polypeptide, alpha)
- Chrna4 (cholinergic receptor, nicotinic, alpha polypeptide 4)
